Disease: Spastic Paraplegia and Psychomotor Retardation with or without Seizures
Species: Rattus norvegicus
Database: Rat Genome Database disease ontology annotations
Description: An autosomal recessive complex neurodevelopmental disorder with onset in infancy. Affected children show hypotonia followed by severely impaired global development and significant motor disability. (OMIM)
Identifier: DOID:9005075
Synonyms: HACE1-related condition; spastic paraplegia-psychomotor retardation-seizures syndrome; spastic paraplegia-severe developmental delay-epilepsy syndrome; SPPRS
Parent terms: is a Neurodevelopmental Disorders
Evidence codes: ISO sequence orthology

Genes annotated directly (1):
- Hace1 (HECT domain and ankyrin repeat containing, E3 ubiquitin protein ligase 1): ISO from OMIM; ISO from ClinVar PMID:25741868
